Organism: Homo sapiens
Source: Harmonizome dataset GeneRIF Biological Term Annotations
Set type: biological term
Association: gene-biological term associations from literature-supported statements describing functions of genes
Measurement: association by literature curation

Genes (152):
ABCA2, ACKR3, ACKR4, ADIPOQ, AKT2, AMOT, ANGPT1, ANGPT2, ANGPTL6, ANPEP, ANXA2, ARHGEF25, ATP6AP2, BMPR2, C1QBP, C5AR1, CALR, CASP3, CCDC88A, CCL11, CCL15, CCL18, CCL2, CCL20, CCL23,
CCL26, CCL5, CCL7, CCR1, CCR2, CCR6, CCR7, CD24, CD4, CD40LG, CD44, CD82, CEACAM1, CHRM3, CPM, CREB3, CRP, CSF1R, CSF3, CTNNB1, CTSG, CX3CL1, CX3CR1, CXCL1, CXCL10,
CXCL11, CXCL12, CXCL14, CXCL16, CXCL6, CXCL8, CXCR2, CXCR3, CXCR4, DDR2, DEFB103B, DEFB4A, DPP4, DUSP1, EGF, ELANE, ETS1, FBN1, FLT1, FPR1, FPR2, GC, GJA1, GNAI3, HAVCR1,
HBEGF, HCAR3, HDAC3, HIF1A, HMGB1, HMOX1, HOXB9, HP, HTT, IFNG, IGF1, IGF2, IGFBP5, IL16, IL17A, IL19, IL1B, IL4, IL6, INPPL1, ITGAL, ITGAV, ITGB1, ITGB2, ITGB3,
LAMA5, LEAP2, LECT2, LEF1, LEP, LGALS1, LYN, MIF, MMP11, MMP2, MUC16, NGF, NPPB, OPRL1, PANX1, PF4V1, PGF, PLAU, PLGRKT, PLP2, PPIA, PRKCB, PTGDR, PTK2B, PTN,
PTPRC, RAC1, RARRES2, REN, RETN, ROBO4, S100A7, S100A9, S1PR1, S1PR3, SERPINA1, SPARC, SPP1, ST14, STX6, TEC, TEK, THBS1, TLR2, TNF, TNFSF11, TNFSF15, TPSAB1, TXN, VEGFA,
WAS, WNT5A

Set: chemotactic
